# amino acid transmembrane transporter activity

Organism: Homo sapiens
Source: miEAA, miRPathDB GO Molecular function mature

microRNAs (8):
hsa-miR-1255a hsa-miR-1255b-5p hsa-miR-1281 hsa-miR-320d hsa-miR-4639-5p hsa-miR-4711-5p hsa-miR-598-3p hsa-miR-6746-3p
